# PMC9692021-Table 4.xlsx-Table S4-Table S4 405 DEGs Of RA Synovial Tissues Between NFIL3-high And NFIL3-low Group NFIL3

Organism: Homo sapiens
Source: Enrichr library Rummagene transcription factors
Set type: gene sets mined from supplementary tables of open-access papers
Resource: https://rummagene.com/

Genes (411):
DUOX2, SMOC2, KCNIP2, MOXD1, CNTN3, TNIP3, ALK, SLC35F1, SLAMF9, CLEC4G, LILRB1, GRIK5, RNF150, MAT1A, CD300LG, G0S2, UBE2C, CA12, CFHR1, DGAT2, SERPINE2, RRM2, PTTG1, ERICH3, GPAM,
HCAR1, GLYAT, ADGRE5, GAL, CPZ, BIRC5, ATF3, SOCS3, CCL20, SHISA6, ADAM12, SHISA3, ZBTB16, APLN, IGSF10, NOVA1, CH25H, DEPDC1, ASPNAT, SYNDIG1, CYP4A11, RHOV, P2RX6, GSDMC, LOX,
HTRA4, FAM167B, SPIC, SLC1A7, DYNLT5, MMP13, PLAAT5, DLGAP5, VWA2, MMP1, PHACTR3, ST8SIA2, RDH5, CLDN2, IL1A, DRC5, PTPRQ, MTTP, PLIN1, CD5L, NAMPT, UPK1B, GEM, OR2T8, LILRA4,
IRX6, TUBB2B, NR4A3, DSC3, PGA5, GALNT13, PPP1R1B, GHR, FOSL1, PLIN5, ADGRF4, CLDN4, DAZ2, CR1L, CXCL3, PTGES3L, BCL2A1, IGFBP3, DPYSL5, PGA4, CHRDL2, SOX8, PRELP, LRRC52, PPP1R1A,
MYPN, SNAI1, CAMKK1, GPR84, BUB1, CIDEA, GPR142, GXYLT2, ABCC6, VSTM2L, S100B, F2RL3, CA9, SLC30A8, TGM2, CFHR2, PCDH17, CCL3L1, KLB, CYP2A7, KIF26B, CTSV, CALHM3, FUT9, CHAD,
PCSK1, MMP12, LUZP2, CLEC3A, SELE, SAA2, ALPL, PDE11A, CCL3, LILRB5, TTK, RBP4, ABCA12, P2RY2, SLC38A5, STMN4, IL2RA, RND1, CALB2, ROBO2, GYS2, GMNC, NRXN1, GPR12, YBX2,
VSX1, TMEM132C, LIPG, PDE8B, KCNJ6, ZG16B, IL1RN, NLGN4Y, PLEKHG6, SEC14L5, CXCL1, RORB, ADAMTS9, WSCD2, PLA2G7, CDKN3, LYPD1, ADRA1A, OR2T12, DAZL, RXRG, DEFA5, EVA1A, TTPA, THY1,
GPD1, STEAP1, DUSP5, NIPAL4, FAM3B, CCL11, ATRNL1, ADH1B, PKDREJ, CIART, GSN, CRYAB, ERBB4, NKD1, MYOC, ANK3, ALOX15B, ENTREP1, CYP2A6, SLC7A10, SCN7A, RGS7BP, LOXL4, FOS, CYP4B1,
CASP4, IL7R, DSCAML1, SACK1C, DNAH9, ACVR1C, CDC20, LILRA6, MAOA, HMGB3, APOD, HAMP, SHANK2, GALNT9, SBK1, NFIL3, AKR1B10, PKD1L2, NMU, KLHL31, MSTN, ST8SIA5, CPNE4, LPL, MTUS2,
SRGN, ACADL, PRRT4, KLF15, COL3A1, TOGARAM2, COL17A1, EPB41L4B, ENHO, IL1B, WIF1, CNTFR, CHI3L1, MYO1A, DAZ4, HSD11B1, LILRA2, NPC1L1, HLF, ATP6V0D2, PTGS2, KRT75, VIPR1, BMAL1, ADIPOQ,
TRARG1, CCL3L3, SAA1, ADAMTS4, SMOX, RADIL, BRINP3, DAZ3, LBP, SPP1, CILP, CYP2A13, NR1D1, SYT17, CDHR1, NLGN4X, CKS2, KIF20A, MMP3, CCL18, MYO7B, LILRA1, HS6ST3, SLC14A2, PLAUR,
FABP4, CTHRC1, PPL, PRRT2, SYNM, PFKFB1, SOX6, UBE2QL1, CASP5, OR2T33, ADAMTS1, FOSB, COL28A1, CCL7, RGS16, CHD5, FAM178B, C2CD4B, CIDEC, SLC47A2, PTX3, SCG2, SLC47A1, PLIN4, UGCG,
ANO3, AKR1B15, ADH1A, PAQR9, CCL8, ADGRE2, MLXIPL, ADAMTS18, MAGEL2, SLC25A18, ASPA, EPYC, STC2, SCD, SEMA6B, TK1, HEPACAM, TLN2, CPXM1, SPINK13, AREG, ACACB, LDHD, CTSL, CXCL2,
LILRA3, MMP10, NIPSNAP3A, PGA3, CEMIP, CYP4A22, GLP2R, KCNJ3, MCHR1, C2CD4A, CDCA2, PTTG2, SOD2, GDF10, CCL13, ALDH1L1, ALPK2, PTTG3P, SLC2A14, LGR6, CR1, CNTN2, LTBP4, SPINK6, MRAP2,
PCOLCE2, DAZ1, PTGFR, SLC4A9, LIPE, NPY5R, KRT5, LGALS12, NNAT, KRT2, FFAR3, IGSF9B, HSD17B13, ADH1C, ANGPTL4, TAC3, PNMT, CCL2, CDC45, TNFAIP6, STK32A, DSC1, SPAG17, TSSK3, FLG2,
SPON1, TACC2, CES3, CXCL5, NIPSNAP3B, CMKLR2, CLIC5, MARCKSL1, RBP1, POSTN, NR4A2, COL9A1, RNASE13, COL25A1, SMTNL2, GPR42, TEF, IL6, AQP9, NETO2, STEAP1B, IL1RAPL2, THRSP, CXCL6, LMO3,
PCLAF, NECAB1, OSM, CD300E, CHRNA3, MOGAT1, TRHR, RGS2, KIAA0408, SLC2A3, LILRB2

Study: PMC9692021
